# NPAS3 (neuronal PAS domain protein 3)

Organism: Homo sapiens
Source: ChEA3 tissue library, urinary
Content: genes co-expressed with the factor in samples of this tissue

Co-expressed genes (300):
DNMT3A, PCDH17, MAGI2, GAD2, HIF3A, NTRK3, GTF2IRD2B, FLRT2, MEIS2, SETBP1, PRDM11, ZNF827, CSMD1, NOVA1, SCN2B, PHF21A, DLG2, LSAMP, EPC1, ARHGEF9, KAT6B, DENND5B, PARP11, GARRE1, EFCAB12,
LRRTM3, TNRC6C, HYDIN, CACNA1G, ARHGAP28, DACH1, SLTM, EFHC1, ROBO2, SAMD14, GPR173, NRXN1, PPIAL4G, CHRNA7, ARID4A, EBF1, SSX3, PDE1B, LRRIQ1, MROH7, CSTPP1, PARD3B, DAAM1, CLXN, ARK2C,
PNMA3, RSF1, BTBD19, GRIK2, SSBP2, ZNF423, ADAMTS16, ZNF609, MC2R, SPATA31B1P, ARGLU1, CTNNA3, ITGA8, RPH3A, TTC28, C1QTNF3, SCUBE3, KRABD5, NDP, WT1, CDH7, TNR, IKZF4, PRDM5, CDC27P1,
DNAH9, PLEKHG4B, NEXMIF, RIMS1, WDR87, HLA-V, SKIDA1, FAM13B, FRMD4A, LRP6, HOXA10-HOXA9, GRIA1, DOK6, RFX3, DOC2B, NREP, EMX2, LRFN5, NME7, SPEF2, RERE, ELF2, LINC02898, LGI1, TARM1,
CCDC171, PRNT, ADGRF2P, MEIS1, FER, ABCD1P2, TENM4, CCDC9, POU2AF1, CYP46A1, LRRC4C, GOLGA2P11, KRTAP4-16, GPR137C, ZNF471, NAV3, OR4K1, RIMBP2, PTPRD, NCAM1, KRTAP10-10, USP6, ZAN, PCDH15, CPAMD8,
SPTLC3, NR2F2, SCRT2, TRO, ADGRG2, ZDHHC15, ATP1B2, PLXNA4, CCT6B, RP11-452D2.2, CCAR1, GRM2, CCER1, ICA1L, GABRA2, CNGB1, TDRD3, PPP1R12A, MARK2P11, REXO1L1P, MYLK3, DNAI4, DPP6, COL9A1, RP11-321E2.2,
MAGEE2, UNC5C, GABRA1, PEG3, ADAMTS10, COL21A1, SOBP, STK3, TAFA5, FGF13, RIC8B, KCNJ6, TRPM1, RTL5, TCF21, RBM25, PURG, SRRM4, CFAP69, FBXO15, FMN1, ZNF362, GRIK3, MTRFR, SOX6,
XKR4, UBAP2, ASIC4, UNC45B, HNF4GP1, GRIN2B, PDS5B, RSBN1L, CDK19, VWA3A, ZNF618, PAX1, GFRA2, PAN3, MAS1, ZNF542P, DCHS2, GADL1, SBK1, IP6K2, SPATA31E3P, TSHZ1, GRM7, ARID4B, FOXP1,
MVB12B, FAM166AP6, POLB, NXPE1, CACNA1C, OR5L2, COL11A2, HDAC5, ANKLE1, DLG4, FAM181B, CAPS2, CDH11, STK33, ST8SIA1, ARHGEF40, PNISR, ELFN1, ROCK1P1, INTU, ZSCAN30, LMX1B, CT476828.20, SHF, PCDHB16,
CCDC40, IL11RA, NFATC4, LUC7L, NEGR1, ZSWIM1, YAF2, RFX2, TTC7B, PABPC1P12, BOC, ABCC9, RP11-402K9.1, CDH20, ZEB2, BMP7, NOX5, DDX6, KCNE4, CLIP3, ST6GAL2, FZD4, HDAC4, KNCN, TBCK,
CACHD1, SLITRK1, CMTM5, CDH19, PTCH1, PLSCR5, IL17RD, IL5RA, ARL10, RP11-726G1.1, LHX1, KLHL14, ARID1A, SSPOP, ZNF135, TSPOAP1, LRRC74B, OPRM1, KCNA2, ZNF516, SLC30A3, KMT5B, HOXB13, DCHS1, APBA1,
RSPO1, SHANK1, CUX1, DNAH10, TRIB2, ZNF334, ZNF426, SLC8A3, FAM135B, SCAPER, GAS7, SLC38A6, KLHDC1, RP11-460E7.8, IRF2BPL, DGKB, DMRTC2, STARD9, MCF2L2, RP11-484L7.1, WTIP, STRN3, CD300E, ZNF821, CT476828.21
